neurocirculatory asthenia
Xenopus laevis, Alliance of Genome Resources disease annotations

A somatoform disorder that involves heart disease symptoms without any identifiable physiological abnormalities.

Identifier: DOID:11569
Synonyms: cardiac neuroses; cardiac neurosis; cardiovascular malfunction arising from mental factors; cardiovascular neurosis; Da Costa's syndrome; Effort Syndrome
Parent terms: is a anxiety disorder; is a somatoform disorder
Child terms with annotated genes: Orthostatic Intolerance (4)
Evidence codes: IEA electronic annotation

Associated genes (7):
- gnas.L (GNAS complex locus L homeolog): implicated via orthology, IEA based on GNAS (Hsa)
- gnb3.L (guanine nucleotide binding protein (G protein), beta polypeptide 3 L homeolog): implicated via orthology, IEA based on GNB3 (Hsa)
- nppb.S (natriuretic peptide B S homeolog): marker via orthology, IEA based on NPPB (Hsa)
- gnb3.S (guanine nucleotide binding protein (G protein), beta polypeptide 3 S homeolog): implicated via orthology, IEA based on GNB3 (Hsa)
- slc6a2.S (solute carrier family 6 member 2 S homeolog): implicated via orthology, IEA based on SLC6A2 (Hsa)
- nppb.L (natriuretic peptide B L homeolog): marker via orthology, IEA based on NPPB (Hsa)
- gnas.S (GNAS complex locus S homeolog): implicated via orthology, IEA based on GNAS (Hsa)

Further genes annotated to more specific terms (4):
hspa5.S, dbh.L, hspa5.L, dbh.S
